Organism: Homo sapiens
Source: Harmonizome dataset PFOCR Pathway Figure Associations 2024
Set type: pathway
Association: protein-pathway associations extracted from figures in published literature
Measurement: association by literature curation

Genes (8):
- TSC1 (TSC complex subunit 1)
- PPARA (peroxisome proliferator activated receptor alpha)
- MDM2 (MDM2 proto-oncogene)
- IRS1 (insulin receptor substrate 1)
- BAD (BCL2 associated agonist of cell death)
- TSC2 (TSC complex subunit 2)
- MTOR (mechanistic target of rapamycin kinase)
- RHEB (Ras homolog, mTORC1 binding)

Gene list: PMC2396219__F2
PPARA and AMPK activities in the cancer cells exposed to energetic stress (Pathway Figure Optical Character Recognition, )
Study: PMC2396219
Link: https://pfocr.wikipathways.org/figures/PMC2396219__F2.html
